POSTSYNAPTIC MEMBRANE
Homo sapiens, Enrichr library COMPARTMENTS Curated 2025

Set type: proteins located in a subcellular compartment
Resource: https://compartments.jensenlab.org/Search

Genes (129):
GRIA1, ERBB4, ACP4, SYAP1, GRIK1, CHRNB3, CHRM5, GPHN, SYNE1, TENM2, GRIK5, CACNG8, SLITRK1, ASIC1, GRIN2C, RAPSN, DLG1, ADAM22, KCNC4, CHRNE, UTRN, CACNG4, GRIK4, LRRC4C, CACNG7,
SORCS3, LRRTM1, NLGN4X, GRIN2A, MPP2, CACNG3, CNTN2, ATP2B4, GRIA3, CBLN1, LRFN4, KCNB1, SYNDIG1, F2R, ZC4H2, LRRTM2, SHISA9, CLSTN3, KCND2, GABRA6, LLGL1, ANK3, CHRNB1, KCND3, CACNG5,
CHRNA6, CHRM1, LRFN2, ATAD1, DNM2, GRIN2D, MPP3, DAGLA, GRID2, GRIN2B, LRFN5, CLSTN2, SRGAP2, IL1RAPL1, CHRFAM7A, KCTD12, GRM7, GPR158, GRIN3A, CHRNB4, CLSTN1, KCNC1, CHRNA2, SLITRK3, LHFPL3,
GRIA2, STRN, MAGED4, GABRB2, GABRA1, CDH2, GRM1, DNAJA3, NLGN2, CACNG2, GRIA4, P2RY1, GPR179, PCDH8, PTPRS, NLGN3, SHISA7, SHISA8, KCNC2, KCND1, SHANK1, LRRC4, PLPPR4, KCTD16, GABRG2,
LRFN1, CNIH2, NRP2, KCNMA1, CHRNB2, LRRC4B, CHRM4, PICALM, GRIK3, GABRB3, CHRNA1, MUSK, CHRNA5, CHRNG, GRIN3B, RPH3A, GSG1L, KCNC3, SHISA6, CHRND, NLGN4Y, TRPV1, CNIH3, GRM5, PDLIM4,
GRID1, SHC4, GPRIN1, NLGN1
